Organism: Drosophila melanogaster
Source: Alliance of Genome Resources curated wild-type expression (part 1 of 2)

Genes expressed here (463):
- CG13295: (embryonic stage 13, RNA in situ); (embryonic stage 15, RNA in situ); 2 more
- CG11555: (embryonic stage 13, RNA in situ); (embryonic stage 16, RNA in situ); 2 more
- mbc (myoblast city): (embryonic stage 13, RNA in situ); (embryonic stage 14, RNA in situ); 2 more
- CG10710: (embryonic stage 16, RNA in situ); (embryonic stage 14, RNA in situ); 2 more
- CG32625: (embryonic stage 16, RNA in situ); (embryonic stage 13, RNA in situ); 2 more
- CG34132: (embryonic stage 14, RNA in situ); (embryonic stage 15, RNA in situ); 2 more
- Scgalpha: (embryonic stage 15, RNA in situ) PMID:15161095
- ND-18: (embryonic stage 14, RNA in situ); (embryonic stage 15, RNA in situ); 2 more
- CG11771: (embryonic stage 14, RNA in situ); (embryonic stage 13, RNA in situ); 2 more
- PheRS-m: (embryonic stage 15, RNA in situ); (embryonic stage 13, RNA in situ); 2 more
- ND-51: (embryonic stage 15, RNA in situ); (embryonic stage 14, RNA in situ); 2 more
- mEFG1: (embryonic stage 16, RNA in situ); (embryonic stage 13, RNA in situ); 2 more
- ath: (embryonic stage 16, RNA in situ); (embryonic stage 13, RNA in situ); 2 more
- PrBP: (embryonic stage 16, RNA in situ); (embryonic stage 14, RNA in situ); 2 more
- CG3902: (embryonic stage 13, RNA in situ); (embryonic stage 16, RNA in situ); 2 more
- CG10565: (embryonic stage 14, RNA in situ); (embryonic stage 13, RNA in situ); 2 more
- CG6689: (embryonic stage 15, RNA in situ); (embryonic stage 16, RNA in situ); 2 more
- Tom40: (embryonic stage 13, RNA in situ); (embryonic stage 15, RNA in situ); 2 more
- Mhcl (Myosin heavy chain-like): (embryonic stage 16, RNA in situ); (embryonic stage 15, RNA in situ); 2 more
- CG9281 (uncharacterized protein): (embryonic stage 14, RNA in situ); (embryonic stage 15, RNA in situ); 2 more
- CG32500: (embryonic stage 14, RNA in situ); (embryonic stage 15, RNA in situ); 2 more
- Pfk: (embryonic stage 15, RNA in situ); (embryonic stage 16, RNA in situ); 2 more
- CG13850: (embryonic stage 13, RNA in situ); (embryonic stage 15, RNA in situ); 2 more
- Cchl (Cytochrome c heme lyase): (embryonic stage 13, RNA in situ); (embryonic stage 16, RNA in situ); 2 more
- Elp3: (embryonic stage 16, RNA in situ); (embryonic stage 14, RNA in situ); 2 more
- SdhB: (embryonic stage 15, RNA in situ); (embryonic stage 13, RNA in situ); 2 more
- eEF1delta: (embryonic stage 16, RNA in situ); (embryonic stage 15, RNA in situ); 2 more
- alphaTub67C: (embryonic stage 13, RNA in situ); (embryonic stage 15, RNA in situ); 2 more
- mRpL14: (embryonic stage 15, RNA in situ); (embryonic stage 16, RNA in situ); 2 more
- SdhC: (embryonic stage 13, RNA in situ); (embryonic stage 16, RNA in situ); 2 more
- mRpL43: (embryonic stage 13, RNA in situ); (embryonic stage 16, RNA in situ); 2 more
- Gapdh1: (embryonic stage 13, RNA in situ); (embryonic stage 14, RNA in situ); 2 more
- Slimp: (embryonic stage 14, RNA in situ); (embryonic stage 15, RNA in situ); 2 more
- Ttd14: (embryonic stage 13, RNA in situ); (embryonic stage 14, RNA in situ); 2 more
- vig: (embryonic stage 15, RNA in situ); (embryonic stage 13, RNA in situ); 2 more
- LamC: (embryonic stage 16, western) PMID:7593280
- Lmpt: (embryonic stage 14, RNA in situ); (embryonic stage 16, RNA in situ); 2 more
- MFS3: (embryonic stage 13, RNA in situ); (embryonic stage 15, RNA in situ); 2 more
- betaTub85D: (embryonic stage 16, RNA in situ); (embryonic stage 15, RNA in situ); 2 more
- sing: (embryonic stage 14, RNA in situ); (embryonic stage 16, RNA in situ); 2 more
- sls: (embryonic stage 16, RNA in situ); (embryonic stage 15, RNA in situ); 2 more
- CG12909: (embryonic stage 15, RNA in situ); (embryonic stage 14, RNA in situ); 2 more
- ebd1: (embryonic stage 13, RNA in situ); (embryonic stage 16, RNA in situ); 2 more
- FeCH: (embryonic stage 16, RNA in situ); (embryonic stage 15, RNA in situ); 2 more
- mRpL48: (embryonic stage 13, RNA in situ); (embryonic stage 14, RNA in situ); 2 more
- CG8067: (embryonic stage 14, RNA in situ); (embryonic stage 13, RNA in situ); 2 more
- Cyt-c1: (embryonic stage 15, RNA in situ); (embryonic stage 14, RNA in situ); 2 more
- Kaz1-ORFB: (embryonic stage 13, RNA in situ); (embryonic stage 14, RNA in situ); 2 more
- U3-55K: (embryonic stage 13, RNA in situ); (embryonic stage 16, RNA in situ); 2 more
- Etfb: (embryonic stage 14, RNA in situ); (embryonic stage 15, RNA in situ); 2 more
- mdy: (embryonic stage 16, RNA in situ); (embryonic stage 15, RNA in situ); 2 more
- Kank: (embryonic stage 16, RNA in situ); (embryonic stage 13, RNA in situ); 2 more
- CG11247: (embryonic stage 16, RNA in situ); (embryonic stage 14, RNA in situ); 2 more
- Tim9a: (embryonic stage 16, RNA in situ); (embryonic stage 13, RNA in situ); 2 more
- mRpS7: (embryonic stage 15, RNA in situ); (embryonic stage 13, RNA in situ); 2 more
- CG6345 (uncharacterized protein): (embryonic stage 13, RNA in situ); (embryonic stage 15, RNA in situ); 2 more
- Tom70: (embryonic stage 15, RNA in situ); (embryonic stage 13, RNA in situ); 2 more
- mib2: (embryonic stage 16, RNA in situ); (embryonic stage 15, RNA in situ); 2 more
- mRpS30: (embryonic stage 16, RNA in situ); (embryonic stage 13, RNA in situ); 2 more
- CG10286: (embryonic stage 14, RNA in situ); (embryonic stage 15, RNA in situ); 2 more
- Cdc42: (embryonic stage 16, RNA in situ); (embryonic stage 14, RNA in situ); 2 more
- CG14687: (embryonic stage 16, RNA in situ); (embryonic stage 15, RNA in situ); 2 more
- mRpL1: (embryonic stage 13, RNA in situ); (embryonic stage 15, RNA in situ); 2 more
- CG4069: (embryonic stage 15, RNA in situ); (embryonic stage 14, RNA in situ); 2 more
- Galphas: (embryonic stage 16, RNA in situ); (embryonic stage 14, RNA in situ); 2 more
- CG4042: (embryonic stage 13, RNA in situ); (embryonic stage 16, RNA in situ); 2 more
- Coq6: (embryonic stage 16, RNA in situ); (embryonic stage 14, RNA in situ); 2 more
- Lon: (embryonic stage 14, RNA in situ); (embryonic stage 13, RNA in situ); 2 more
- Ilk: (embryonic stage 16, RNA in situ); (embryonic stage 15, RNA in situ); 2 more
- ND-23: (embryonic stage 13, RNA in situ); (embryonic stage 16, RNA in situ); 2 more
- Fatp3: (embryonic stage 16, RNA in situ); (embryonic stage 14, RNA in situ); 2 more
- Non3: (embryonic stage 14, RNA in situ); (embryonic stage 16, RNA in situ); 2 more
- wgn (wengen): (embryonic stage 15, RNA in situ); (embryonic stage 13, RNA in situ); 2 more
- up: (embryonic stage 16, RNA in situ); (embryonic stage 15, RNA in situ); 2 more
- CG9123: (embryonic stage 13, RNA in situ); (embryonic stage 16, RNA in situ); 2 more
- Cyt-c-p: (embryonic stage 13, RNA in situ); (embryonic stage 14, RNA in situ); 2 more
- CG12091: (embryonic stage 13, RNA in situ); (embryonic stage 15, RNA in situ); 2 more
- clu: (embryonic stage 16, RNA in situ); (embryonic stage 14, RNA in situ); 2 more
- Cth: (embryonic stage 16, RNA in situ); (embryonic stage 13, RNA in situ); 2 more
- CG32813 (uncharacterized protein): (embryonic stage 15, RNA in situ); (embryonic stage 14, RNA in situ); 2 more
- Mbs (Myosin binding subunit): (embryonic stage 15, RNA in situ); (embryonic stage 14, RNA in situ); 2 more
- Echs1: (embryonic stage 13, RNA in situ); (embryonic stage 14, RNA in situ); 2 more
- mRpL23: (embryonic stage 15, RNA in situ); (embryonic stage 13, RNA in situ); 2 more
- eIF3j: (embryonic stage 14, RNA in situ); (embryonic stage 15, RNA in situ); 2 more
- peng: (embryonic stage 13, RNA in situ); (embryonic stage 14, RNA in situ); 2 more
- CG7841: (embryonic stage 15, RNA in situ); (embryonic stage 16, RNA in situ); 2 more
- COX4: (embryonic stage 15, RNA in situ); (embryonic stage 14, RNA in situ); 2 more
- CG32857: (embryonic stage 16, RNA in situ); (embryonic stage 15, RNA in situ); 2 more
- Mulk: (embryonic stage 13, RNA in situ); (embryonic stage 16, RNA in situ); 2 more
- Su(P): (embryonic stage 13, RNA in situ); (embryonic stage 16, RNA in situ); 2 more
- CG4882: (embryonic stage 16, RNA in situ); (embryonic stage 15, RNA in situ); 2 more
- CCT3: (embryonic stage 14, RNA in situ); (embryonic stage 13, RNA in situ); 2 more
- Map205 (Microtubule-associated protein 205): (embryonic stage 14, RNA in situ); (embryonic stage 13, RNA in situ); 2 more
- Idh3a: (embryonic stage 13, RNA in situ); (embryonic stage 16, RNA in situ); 2 more
- CG32344: (embryonic stage 16, RNA in situ); (embryonic stage 14, RNA in situ); 2 more
- CG7182: (embryonic stage 14, RNA in situ); (embryonic stage 15, RNA in situ); 2 more
- CalpB: (embryonic stage 16, RNA in situ); (embryonic stage 13, RNA in situ); 2 more
- lmd: (embryonic stage 15, RNA in situ); (embryonic stage 16, RNA in situ); 2 more
- P32: (embryonic stage 15, RNA in situ); (embryonic stage 13, RNA in situ); 2 more
- CG13185: (embryonic stage 15, RNA in situ); (embryonic stage 13, RNA in situ); 2 more
- Mccc2: (embryonic stage 14, RNA in situ); (embryonic stage 13, RNA in situ); 2 more
- Gcat: (embryonic stage 14, RNA in situ); (embryonic stage 15, RNA in situ); 2 more
- Mitofilin: (embryonic stage 13, RNA in situ); (embryonic stage 16, RNA in situ); 2 more
- EndoG: (embryonic stage 14, RNA in situ); (embryonic stage 16, RNA in situ); 2 more
- ND-ASHI: (embryonic stage 15, RNA in situ); (embryonic stage 16, RNA in situ); 2 more
- CG11474: (embryonic stage 16, RNA in situ); (embryonic stage 13, RNA in situ); 2 more
- Nin: (embryonic stage 16, RNA in situ); (embryonic stage 15, RNA in situ); 2 more
- Tm1: (embryonic stage 16, RNA in situ); (embryonic stage 14, RNA in situ); 2 more
- Tg: (embryonic stage 15, RNA in situ); (embryonic stage 13, RNA in situ); 2 more
- Cpr97Eb: (embryonic stage 14, RNA in situ); (embryonic stage 15, RNA in situ); 2 more
- CG10428: (embryonic stage 16, RNA in situ); (embryonic stage 14, RNA in situ); 2 more
- ND-B14.5B: (embryonic stage 16, RNA in situ); (embryonic stage 13, RNA in situ); 2 more
- Rrp5: (embryonic stage 15, RNA in situ); (embryonic stage 14, RNA in situ); 2 more
- CG11444: (embryonic stage 13, RNA in situ); (embryonic stage 15, RNA in situ); 2 more
- Asph: (embryonic stage 15, RNA in situ); (embryonic stage 16, RNA in situ); 2 more
- l(2)05287: (embryonic stage 16, RNA in situ); (embryonic stage 15, RNA in situ); 2 more
- CG10214: (embryonic stage 14, RNA in situ); (embryonic stage 16, RNA in situ); 2 more
- ND-30: (embryonic stage 14, RNA in situ); (embryonic stage 13, RNA in situ); 2 more
- CG18273: (embryonic stage 15, RNA in situ); (embryonic stage 16, RNA in situ); 2 more
- UGP: (embryonic stage 15, RNA in situ); (embryonic stage 14, RNA in situ); 2 more
- Cdep: (embryonic stage 16, RNA in situ); (embryonic stage 15, RNA in situ); 2 more
- Tif-IA: (embryonic stage 13, RNA in situ); (embryonic stage 16, RNA in situ); 2 more
- Reg-2: (embryonic stage 15, RNA in situ); (embryonic stage 13, RNA in situ); 2 more
- anox: (embryonic stage 15, RNA in situ); (embryonic stage 16, RNA in situ); 2 more
- CG1074: (embryonic stage 14, RNA in situ); (embryonic stage 13, RNA in situ); 2 more
- Sms: (embryonic stage 15, RNA in situ); (embryonic stage 16, RNA in situ); 2 more
- ttm50: (embryonic stage 14, RNA in situ); (embryonic stage 13, RNA in situ); 2 more
- Hsp60A: (embryonic stage 15, RNA in situ); (embryonic stage 16, RNA in situ); 2 more
- mRpS31: (embryonic stage 16, RNA in situ); (embryonic stage 14, RNA in situ); 2 more
- Gabat (gamma-aminobutyric acid transaminase): (embryonic stage 16, RNA in situ); (embryonic stage 15, RNA in situ); 2 more
- Cox10: (embryonic stage 16, RNA in situ); (embryonic stage 14, RNA in situ); 2 more
- Tom20: (embryonic stage 16, RNA in situ); (embryonic stage 14, RNA in situ); 2 more
- Gyg (Glycogenin): (embryonic stage 13, RNA in situ); (embryonic stage 14, RNA in situ); 2 more
- Glys: (embryonic stage 15, RNA in situ); (embryonic stage 13, RNA in situ); 2 more
- mRpS14: (embryonic stage 14, RNA in situ); (embryonic stage 15, RNA in situ); 2 more
- mspo: (embryonic stage 15, RNA in situ); (embryonic stage 13, RNA in situ); 2 more
- wupA (wings up A): (embryonic stage 14, RNA in situ); (embryonic stage 16, RNA in situ); 2 more
- mge: (embryonic stage 13, RNA in situ); (embryonic stage 16, RNA in situ); 2 more
- CG14207: (embryonic stage 14, RNA in situ); (embryonic stage 13, RNA in situ); 2 more
- Pglym78: (embryonic stage 13, RNA in situ); (embryonic stage 15, RNA in situ); 2 more
- Ns3: (embryonic stage 13, RNA in situ); (embryonic stage 14, RNA in situ); 2 more
- mRpL2: (embryonic stage 14, RNA in situ); (embryonic stage 16, RNA in situ); 2 more
- Myo31DF: (embryonic stage 13, RNA in situ); (embryonic stage 15, RNA in situ); 2 more
- awd: (embryonic stage 14, RNA in situ); (embryonic stage 13, RNA in situ); 2 more
- regucalcin (regucalcin): (embryonic stage 15, RNA in situ); (embryonic stage 16, RNA in situ); 2 more
- Sirup: (embryonic stage 14, RNA in situ); (embryonic stage 15, RNA in situ); 2 more
- CG7987: (embryonic stage 16, RNA in situ); (embryonic stage 13, RNA in situ); 2 more
- CG5381: (embryonic stage 14, RNA in situ); (embryonic stage 13, RNA in situ); 2 more
- Argk1: (embryonic stage 16, RNA in situ); (embryonic stage 13, RNA in situ); 2 more
- CG6106: (embryonic stage 13, RNA in situ); (embryonic stage 15, RNA in situ); 2 more
- LysRS: (embryonic stage 13, RNA in situ); (embryonic stage 15, RNA in situ); 2 more
- CCT1: (embryonic stage 14, RNA in situ); (embryonic stage 15, RNA in situ); 2 more
- Pdhb: (embryonic stage 14, RNA in situ); (embryonic stage 15, RNA in situ); 2 more
- CCT6: (embryonic stage 14, RNA in situ); (embryonic stage 13, RNA in situ); 2 more
- mRpL45: (embryonic stage 13, RNA in situ); (embryonic stage 16, RNA in situ); 2 more
- Hel25E: (embryonic stage 15, RNA in situ); (embryonic stage 13, RNA in situ); 2 more
- CG10341: (embryonic stage 15, RNA in situ); (embryonic stage 13, RNA in situ); 2 more
- CG5535: (embryonic stage 16, RNA in situ); (embryonic stage 14, RNA in situ); 2 more
- Nacalpha: (embryonic stage 13, RNA in situ); (embryonic stage 15, RNA in situ); 2 more
- Hs6st (Heparan sulfate 6-O-sulfotransferase): (embryonic stage 15, RNA in situ); (embryonic stage 16, RNA in situ); 2 more
- PpD3: (embryonic stage 13, RNA in situ); (embryonic stage 14, RNA in situ); 2 more
- flr: (embryonic stage 14, RNA in situ); (embryonic stage 13, RNA in situ); 2 more
- CG3434: (embryonic stage 16, RNA in situ); (embryonic stage 15, RNA in situ); 2 more
- Pax: (embryonic stage 14, RNA in situ); (embryonic stage 13, RNA in situ); 2 more
- Hibch (3-hydroxyisobutyryl-CoA hydrolase): (embryonic stage 15, RNA in situ); (embryonic stage 16, RNA in situ); 2 more
- Syn2: (embryonic stage 15, RNA in situ) PMID:15161095; (embryonic stage 17, immunohistochemistry) PMID:20632467; 1 more
- PGS1 (Phosphatidylglycerophosphate synthase 1): (embryonic stage 14, RNA in situ); (embryonic stage 13, RNA in situ); 2 more
- CG8010 (uncharacterized protein): (embryonic stage 14, RNA in situ); (embryonic stage 15, RNA in situ); 2 more
- Arpc1: (embryonic stage 15, RNA in situ); (embryonic stage 13, RNA in situ); 2 more
- Bdp1: (embryonic stage 14, RNA in situ); (embryonic stage 15, RNA in situ); 2 more
- mRpS28: (embryonic stage 16, RNA in situ); (embryonic stage 15, RNA in situ); 2 more
- RluA-1: (embryonic stage 14, RNA in situ) PMID:21671225
- CG1647 (uncharacterized protein): (embryonic stage 16, RNA in situ); (embryonic stage 14, RNA in situ); 2 more
- rst: (embryonic stage 15, RNA in situ); (embryonic stage 14, RNA in situ); 2 more
- Dg: (embryonic stage 16, RNA in situ); (embryonic stage, RNA in situ) PMID:15161095; 3 more
- Meics (Meiotic central spindle): (embryonic stage 15, RNA in situ); (embryonic stage 13, RNA in situ); 2 more
- l(2)09851: (embryonic stage 13, RNA in situ); (embryonic stage 16, RNA in situ); 2 more
- CG30460: (embryonic stage 15, RNA in situ); (embryonic stage 13, RNA in situ); 2 more
- Gar1 (Gar1 ribonucleoprotein): (embryonic stage 16, RNA in situ); (embryonic stage 15, RNA in situ); 2 more
- Mlc1: (embryonic stage 14, RNA in situ); (embryonic stage 15, RNA in situ); 2 more
- CG5886: (embryonic stage 13, RNA in situ); (embryonic stage 15, RNA in situ); 2 more
- ATPsynG: (embryonic stage 16, RNA in situ); (embryonic stage 13, RNA in situ); 2 more
- ATbp: (embryonic stage 14, RNA in situ); (embryonic stage 16, RNA in situ); 2 more
- CG9630: (embryonic stage 13, RNA in situ); (embryonic stage 14, RNA in situ); 2 more
- Naa35 (N(alpha)-acetyltransferase 35): (embryonic stage 14, RNA in situ); (embryonic stage 15, RNA in situ); 2 more
- HLH54F: (embryonic stage 13, RNA in situ); (embryonic stage 14, RNA in situ); 2 more
- CG32137: (embryonic stage 13, RNA in situ); (embryonic stage 16, RNA in situ); 2 more
- ND-SGDH: (embryonic stage 13, RNA in situ); (embryonic stage 15, RNA in situ); 2 more
- mRpL19 (mitochondrial ribosomal protein L19): (embryonic stage 15, RNA in situ); (embryonic stage 16, RNA in situ); 2 more
- levy: (embryonic stage 15, RNA in situ); (embryonic stage 13, RNA in situ); 2 more
- Pdp1: (embryonic stage 14, RNA in situ); (embryonic stage 16, RNA in situ); 2 more
- CG32278: (embryonic stage 15, RNA in situ); (embryonic stage 14, RNA in situ); 2 more
- Pdp: (embryonic stage 15, RNA in situ); (embryonic stage 13, RNA in situ); 2 more
- Swip-1: (embryonic stage 16, RNA in situ); (embryonic stage 13, RNA in situ); 2 more
- l(1)G0004: (embryonic stage 13, RNA in situ); (embryonic stage 14, RNA in situ); 2 more
- Gdh: (embryonic stage 14, RNA in situ); (embryonic stage 15, RNA in situ); 2 more
- SmydA-1: (embryonic stage 14, RNA in situ); (embryonic stage 15, RNA in situ); 2 more
- CG10669: (embryonic stage 13, RNA in situ); (embryonic stage 16, RNA in situ); 2 more
- Adk2 (Adenosine kinase 2): (embryonic stage 15, RNA in situ); (embryonic stage 13, RNA in situ); 2 more
- ND-B22: (embryonic stage 13, RNA in situ); (embryonic stage 15, RNA in situ); 2 more
- CG11076: (embryonic stage 14, RNA in situ); (embryonic stage 16, RNA in situ); 2 more
- Mat89Ba: (embryonic stage 14, RNA in situ); (embryonic stage 15, RNA in situ); 2 more
- CG4511: (embryonic stage 14, RNA in situ); (embryonic stage 15, RNA in situ); 2 more
- mRpL22: (embryonic stage 13, RNA in situ); (embryonic stage 15, RNA in situ); 2 more
- FipoQ: (embryonic stage 16, RNA in situ); (embryonic stage 15, RNA in situ); 2 more
- CG11267: (embryonic stage 15, RNA in situ); (embryonic stage 13, RNA in situ); 2 more
- CG13124: (embryonic stage 13, RNA in situ); (embryonic stage 16, RNA in situ); 2 more
- mRpS10: (embryonic stage 14, RNA in situ); (embryonic stage 15, RNA in situ); 2 more
- TFAM: (embryonic stage 14, RNA in situ); (embryonic stage 16, RNA in situ); 2 more
- CG31100: (embryonic stage 16, RNA in situ); (embryonic stage 14, RNA in situ); 2 more
- CG9795 (uncharacterized protein): (embryonic stage 15, RNA in situ); (embryonic stage 16, RNA in situ); 2 more
- Ak2: (embryonic stage 15, RNA in situ); (embryonic stage 14, RNA in situ); 2 more
- Rs1: (embryonic stage 16, RNA in situ); (embryonic stage 13, RNA in situ); 2 more
- CG33502: (embryonic stage 16, RNA in situ); (embryonic stage 15, RNA in situ); 2 more
- Nopp140: (embryonic stage 16, RNA in situ); (embryonic stage 15, RNA in situ); 2 more
- Sobp: (embryonic stage 16, RNA in situ); (embryonic stage 14, RNA in situ); 2 more
- kon: (embryonic stage 16, RNA in situ); (embryonic stage 13, RNA in situ); 2 more
- CG9743: (embryonic stage 13, RNA in situ); (embryonic stage 16, RNA in situ); 2 more
- ltl: (embryonic stage 14, RNA in situ); (embryonic stage 15, RNA in situ); 2 more
- CG31676: (embryonic stage 13, RNA in situ); (embryonic stage 15, RNA in situ); 2 more
- ArgRS: (embryonic stage 13, RNA in situ); (embryonic stage 16, RNA in situ); 2 more
- CG8545 (uncharacterized protein): (embryonic stage 16, RNA in situ); (embryonic stage 14, RNA in situ); 2 more
- galene: (embryonic stage 13, RNA in situ); (embryonic stage 14, RNA in situ); 2 more
- mRpL40: (embryonic stage 15, RNA in situ); (embryonic stage 13, RNA in situ); 2 more
- Sas10: (embryonic stage 15, RNA in situ); (embryonic stage 14, RNA in situ); 2 more
- Cnb: (embryonic stage 14, RNA in situ); (embryonic stage 16, RNA in situ); 2 more
- ND-24: (embryonic stage 13, RNA in situ); (embryonic stage 15, RNA in situ); 2 more
- Tdg (Thymine DNA glycosylase): (embryonic stage 13, RNA in situ); (embryonic stage 15, RNA in situ); 2 more
- Dys: (embryonic stage, RNA in situ) PMID:15161095
- mRpL12: (embryonic stage 14, RNA in situ); (embryonic stage 13, RNA in situ); 2 more
- mRpS5: (embryonic stage 15, RNA in situ); (embryonic stage 14, RNA in situ); 2 more

Structure: dorsal pharyngeal muscle cell
Any muscle cell (FBbt:00005074) that is part of some dorsal pharyngeal muscle (FBbt:00058320).
Identifier: FBbt:00000489
Synonyms: DPM cell; larval CDM cell; larval cibarial dilator muscle cell
Parent terms: is a pharyngeal muscle cell; is a head mesoderm derivative; part of dorsal pharyngeal muscle
